# Congenital anomalies of skin

Organism: Homo sapiens
Source: Enrichr library PheWeb 2019
Set type: genes mapped to variants associated with a trait
Resource: http://pheweb.sph.umich.edu/

Genes (17):
- PLAAT3 (phospholipase A and acyltransferase 3)
- UNCX (UNC homeobox)
- FBXO41 (F-box protein 41)
- RABL6 (RAB, member RAS oncogene family like 6)
- CYTH4 (cytohesin 4)
- SLC2A9 (solute carrier family 2 member 9)
- DTNBP1 (dystrobrevin binding protein 1)
- FILIP1L (filamin A interacting protein 1 like)
- OTX2 (orthodenticle homeobox 2)
- ESR2 (estrogen receptor 2)
- SEPTIN6 (septin 6)
- NBAS (NBAS subunit of NRZ tethering complex)
- PPIAL4G (peptidylprolyl isomerase A like 4G)
- NR4A2 (nuclear receptor subfamily 4 group A member 2)
- SH3GLB1 (SH3 domain containing GRB2 like, endophilin B1)
- CMSS1 (cms1 ribosomal small subunit homolog)
- ADGRB1 (adhesion G protein-coupled receptor B1)
